# PER1 (period circadian regulator 1)

Organism: Homo sapiens
Source: TFLink, small-scale evidence

Targets (3):
- BAX (BCL2 associated X, apoptosis regulator): inferred by curator [TRRUST]; PMID 29087512, 19675098
- BCL2 (BCL2 apoptosis regulator): inferred by curator [TRRUST]; PMID 29087512, 19675098
- SLC5A1 (solute carrier family 5 member 1): inferred by curator [TRRUST]; PMID 22526585, 29087512
